Organism: Mus musculus
Source: miEAA, miRWalk GO mature

microRNAs (3):
- mmu-miR-301b-3p
- mmu-miR-297a-5p
- mmu-miR-181a-5p

microRNA set: GO0035860 glial cell derived neurotrophic factor receptor signaling pathway
